Compound: BUFEXAMAC
Species: Homo sapiens
Database: DGIdb

Targets (4):
- HDAC10 (histone deacetylase 10): inhibitor; GuideToPharmacology
- CYP1A2 (cytochrome P450 family 1 subfamily A member 2): DTC
- EHMT2 (euchromatic histone lysine methyltransferase 2): DTC
- HDAC6 (histone deacetylase 6): inhibitor; GuideToPharmacology
